Organism: Candida parapsilosis CDC317
Source: Gene Ontology annotations
Aspect: molecular function
Evidence codes: IEA electronic annotation

Genes annotated directly (1):
- LEU42 (Leu42p): enables, IEA

GO term: 2-isopropylmalate synthase activity
Catalysis of the reaction: 3-methyl-2-oxobutanoate + acetyl-CoA + H2O = (2S)-2-isopropylmalate + CoA + H+.
Identifier: GO:0003852
Parent terms: is a acyltransferase activity, acyl groups converted into alkyl on transfer
